# hereditary diffuse gastric cancer

Organism: Rattus norvegicus
Source: Alliance of Genome Resources disease annotations
Evidence codes: IEA electronic annotation

A diffuse gastric cancer that is characterized by characterized by the development of diffuse (signet ring cell) gastric cancer at a young age, associated with germline heterozygous mutations of CDH1, MAP3K6 and CTNNA1 genes.

Associated genes (1):
- Cdh1 (cadherin 1): implicated via orthology, IEA based on CDH1 (Hsa)

Identifier: DOID:0080764
Synonyms: CDH1-RELATED DIFFUSE GASTRIC AND LOBULAR BREAST CANCER SYNDROME; DGLBC; DIFFUSE GASTRIC AND LOBULAR BREAST CANCER SYNDROME; familial diffuse gastric cancer; GASTRIC CANCER, FAMILIAL DIFFUSE BREAST CANCER, LOBULAR; HDGC
Parent terms: is a autosomal dominant disease; is a diffuse gastric cancer
